# transcription corepressor activity (GO:0003714)

Organism: Drosophila melanogaster
Source: FlyEnrichr library GO Molecular Function 2018
Set type: genes annotated to a Gene Ontology molecular function

Genes (54):
- E(spl)m5-HLH (Enhancer of split m5, helix-loop-helix)
- E(spl)mgamma-HLH (Enhancer of split mgamma, helix-loop-helix)
- MTA1-like (Metastasis associated 1-like)
- hry (hairy)
- E(spl)m8-HLH (Enhancer of split m8, helix-loop-helix)
- sna (snail)
- CG1236 (uncharacterized protein)
- CtBP (C-terminal Binding Protein)
- CG4872 (uncharacterized protein)
- per (period)
- CG31875 (uncharacterized protein)
- ebi (ebi)
- MBD-like (Methyl-CpG binding domain protein-like)
- CG17568 (uncharacterized protein)
- alien (alien)
- Bin1 (Bicoid interacting protein 1)
- E(spl)m7-HLH (Enhancer of split m7, helix-loop-helix)
- acj6 (abnormal chemosensory jump 6)
- E(spl)m3-HLH (Enhancer of split m3, helix-loop-helix)
- uri (unconventional prefoldin RPB5 interactor)
- Sidpn (similar to Deadpan)
- Hira (hira)
- Smr (Smrter)
- Hey (Hairy/E(spl)-related with YRPW motif)
- CG9331 (uncharacterized protein)
- insv (insensitive)
- DMAP1 (DNA methyltransferase 1 associated protein 1)
- CG10631 (uncharacterized protein)
- sbb (scribbler)
- gro (groucho)
- rept (reptin)
- H (Hairless)
- E(spl)mdelta-HLH (Enhancer of split mdelta, helix-loop-helix)
- Tob (Transducer of ERBB2)
- CG31674 (uncharacterized protein)
- CG13287 (uncharacterized protein)
- CG31673 (uncharacterized protein)
- cwo (clockwork orange)
- Noc2 (Nucleolar complex protein 2)
- Ote (Otefin)
- CoRest (CoRest)
- CG13293 (uncharacterized protein)
- dpn (deadpan)
- HDAC1 (Histone deacetylase 1)
- E(spl)mbeta-HLH (Enhancer of split mbeta, helix-loop-helix)
- Sin3A (Sin3A)
- Uxt (Uxt prefoldin-like subunit)
- Gug (Grunge)
- NC2beta (Negative Cofactor 2beta)
- Coop (Corepressor of Pangolin)
- jub (Ajuba LIM protein)
- CG1620 (uncharacterized protein)
- nvy (nervy)
- NC2alpha (Negative Cofactor 2alpha)
